Organism: Homo sapiens
Source: ChEA3 tissue library, circulatory
Content: genes co-expressed with the factor in samples of this tissue

Co-expressed genes (300):
PIAS4, SLC4A11, NRGN, EPOR, LRRC20, TEPSIN, SAMD10, KAT2A, TUT1, SPACDR, HOXB6, TSC22D4, RGS19, TOP3B, ANKRD13B, PIGQ, SLC16A13, CHST14, ZGLP1, SPINDOC, HOXB8, MGAT5B, CTXN1, BORCS6, PPP1R35,
SPHK2, DENND6B, HDDC3, TOR4A, ZNF579, SLC43A2, EXD3, XKR8, DUSP8P5, CTA-963H5.5, PAK4, CLMB, CCDC188, NDOR1, SLC26A11, RHPN1, ZNF775, ZDHHC8, GPX1, ADAT3, CMTM1, SLC9A5, ZNF524, ARMC7, LRRC3,
HYAL3, EFNA4, TRIM46, RAB5C, RP11-793H13.10, CEL, RANBP3, CHMP6, CBARP, TSPEAR, GALE, ABCG4, FAM3D, C1orf35, HID1, NYAP1, SLC25A35, HOXB4, PGAP6, MEN1, RP11-274B21.3, DUX4L50, ZNF771, CDR2L, MMP25,
RP11-34P13.15, ELMO3, CPTP, TMEM102, MYPOP, C19orf81, MOSPD3, CDK2AP2P2, TRPV4, LBX2, PCSK4, TMEM86B, RNF208, BCAT2, HSD17B1P1, POLL, LPCAT4, PHOSPHO1, LYPLA2, GAS2L1, UBTD1, TOR2A, AC018755.16, CCDC120, ENTREP3,
ASB16, TACSTD2, HOXB3, TRABD, OSBPL7, URAHP, SH2B1, KDM8, RP13-104F24.3, FAM171A2, HPCAL1, GNB3, LMTK3, RP11-274B21.4, TNFRSF25, ROM1, BAX, FSD1, CTD-2135J3.4, CCDC61, ALOX12, CSK, FBXW9, DNASE1L2, AC129492.1,
SIGIRR, TMUB2, RP11-989E6.13, JMJD7, ZBTB45, SLC45A1, CCDC106, GPAA1P1, U47924.6, GMIP, NADK, MIR1199, INPP5E, RP11-178C3.8, UBALD2, GRN, ZNF212, GGA3, HBQ1, RP11-34P13.16, B3GNT8, SEMA6B, REXO1, PLXND1, C11orf91,
EFNA3, LTB4R2, RP11-565P22.6, VSIG2, MPND, INCA1, ALKBH4, PLPPR3, DNAAF19, SGSH, MED25, TMEM51, HOXB5, CFAP119, ABI3, SYNGR2, RP11-599B13.6, SOX15, FDXR, DXO, PPT2-EGFL8, HCFC1R1, SH3GLB2, DCAF15, BRICD5,
ADGRG1, F8A2, TMCO6, APLN, TUSC2, HSD17B1, RP11-302M6.4, TSNAXIP1, ESS2, DGKZ, HES7, ACBD4, PXN, KIF12, CERS1, SRC, FOXA1, VPS9D1, INTS15, ANKRD23, TMEM177, SEMA4G, TBC1D3, FAM131C, TMCC2,
TMEM240, MINK1, ZNF653, PEX14, SYCE1L, AC112497.1, FAM167B, MAPK11, MED24, PPCDC, FIZ1, FBRSL1, MRPL34, PCGF2, SAXO4, TRBJ2-7, DAGLA, FRS3, ATP6V0A4, ARL2, KIF28P, MAPK12, BORCS8-MEF2B, PRR14, TMEM175,
TBC1D13, PPOX, ZNF692, ENG, SLC2A6, RP4-669L17.8, RP11-100G15.7, RP11-290H9.2, SLC33A2, SNORC, CTNNBIP1, LIMD2, DBNDD1, AK1, LOC440461, MCRIP1, SEMA3F, CYSRT1, C17orf67, STK25, SULF2, ICAM2, ZNF444, FAM53A, SH3GL1P3,
CFAP184, ZNF768, GDPD3, MON1A, ALX3, VPS37D, FAAP100, NEURL4, NPDC1, SCNN1D, SHARPIN, JUP, LRRC45, SMIM29, MAP2K7, PPP1R37, DOLPP1, COL17A1, GTF2H4, RHBDF2, SH2D3C, SLC75A1, RELL2, TBC1D3D, AC004837.3,
KLHL17, HGS, SHKBP1, SELENOO, GPR137, LRCH4, PKN3, GTPBP3, CTB-50L17.10, RCE1, TRIM74, ATG4B, TCF3, RAC3, NAA80, BRME1, KLHDC9, PLEKHM1, CLPP, TMEM94, LRFN3, SIN3B, TRMT2A, EPOP, HTR1D

Transcription factor: ZNF341 (zinc finger protein 341)
